Organism: Schizosaccharomyces pombe
Source: Gene Ontology annotations
Aspect: biological process
Evidence codes: EXP inferred from experiment; IBA biological aspect of ancestor; IDA direct assay; IEA electronic annotation; IMP mutant phenotype; ISO sequence orthology

Genes annotated directly (4):
- hba1 (Ran GTPase-binding protein Hba1): involved in, IMP (has input pap1) PMID:12896976; IMP (has input sty1) PMID:12896976; IBA; IEA
- rna1 (GTPase-activating protein Rna1): involved in, IDA PMID:20970342
- msn5 (karyopherin): involved in, IEA; ISO
- crm1 (karyopherin/importin beta family nuclear export signal receptor Crm1): involved in, EXP PMID:10233152; IMP PMID:10430904; IMP PMID:14758541; IMP PMID:17384198; 4 more

Genes annotated directly: involved in, ISO (4):
sac3, sac32, SPOM_SPCC613.08, nup184

Genes annotated directly: involved in, IBA (4):
kap109, nup120, nup82, spi1

GO term: protein export from nucleus
The directed movement of a protein from the nucleus into the cytoplasm.
Identifier: GO:0006611
Synonyms: protein export from cell nucleus; protein export out of nucleus; protein transport from nucleus to cytoplasm; protein-nucleus export
Parent terms: is a intracellular protein transport; is a nuclear export
